Organism: Mus musculus
Source: MSigDB 2026.2.Mm, Mammalian Phenotype Ontology

Members (33):
- Adamdec1 (ADAM-like, decysin 1)
- Apex1 (apurinic/apyrimidinic endonuclease 1)
- Ccl2 (C-C motif chemokine ligand 2)
- Cd19 (CD19 antigen)
- Clec4a2 (C-type lectin domain family 4, member a2)
- Cyrib (CYFIP related Rac1 interactor B)
- Dusp1 (dual specificity phosphatase 1)
- Fos (Fos proto-oncogene, AP-1 transcription factor subunit)
- Foxp3 (forkhead box P3)
- Hdac6 (histone deacetylase 6)
- Il10 (interleukin 10)
- Il6 (interleukin 6)
- Irf1 (interferon regulatory factor 1)
- Itgal (integrin alpha L)
- Itln1 (intelectin 1 (galactofuranose binding))
- Ldlr (low density lipoprotein receptor)
- Mir146 (microRNA 146)
- Mmp9 (matrix metallopeptidase 9)
- Myd88 (myeloid differentiation primary response gene 88)
- Nfil3 (nuclear factor, interleukin 3, regulated)
- Olr1 (oxidized low density lipoprotein (lectin-like) receptor 1)
- Osmr (oncostatin M receptor)
- Pcsk1 (proprotein convertase subtilisin/kexin type 1)
- Pip4k2c (phosphatidylinositol-5-phosphate 4-kinase, type II, gamma)
- Prf1 (perforin 1 (pore forming protein))
- Ptpn6 (protein tyrosine phosphatase, non-receptor type 6)
- Sirt3 (sirtuin 3)
- Sting1 (stimulator of interferon response cGAMP interactor 1)
- Tbk1 (TANK-binding kinase 1)
- Tfpi2 (tissue factor pathway inhibitor 2)
- Tlr7 (toll-like receptor 7)
- Tnfaip8l2 (tumor necrosis factor, alpha-induced protein 8-like 2)
- Unc93b1 (unc-93 homolog B1, TLR signaling regulator)

Set: MP_ABNORMAL_CIRCULATING_INTERLEUKIN_10_LEVEL
anomaly in the amount in the blood of a cytokine produced by a variety of cell types, including T-cells, monocytes, dendritic cells and epithelial cells that exerts a variety of effects on immunoregulation and inflammation
Exact source: MP:0008590
